# GO0031252 cell leading edge

Organism: Rattus norvegicus
Source: miEAA, miRWalk GO mature

microRNAs (15):
- rno-let-7b-5p
- rno-miR-92a-3p
- rno-miR-138-5p
- rno-miR-338-3p
- rno-let-7a-5p
- rno-miR-129-5p
- rno-miR-223-3p
- rno-miR-382-5p
- rno-let-7c-5p
- rno-miR-185-5p
- rno-let-7b
- rno-let-7i
- rno-miR-320-3p
- rno-let-7d-3p
- rno-let-7i-5p
